Organism: Drosophila melanogaster
Source: Alliance of Genome Resources disease annotations
Evidence codes: IEA electronic annotation

Associated genes (1):
- wcy (wacky): implicated, CEA (P{GD16897}unspecified) PMID:26757981 | implicated via orthology, IEA based on WAC (Hsa)

Disease: DeSanto-Shinawi syndrome
A syndrome that is characterized by global developmental delay apparent in infancy or early childhood and associated with characteristic dysmorphic facial features, such as broad forehead, depressed nasal bridge with bulbous nasal tip, and deep-set eyes and that has material basis in heterozygous mutation in the WAC gene on chromosome 10p11 or deletion at chromosome 10p12-p11.
Identifier: DOID:0081126
Synonyms: DESANTO-SHINAWI SYNDROME DUE TO WAC POINT MUTATION; DESSH; developmental delay, behavioral abnormalities, facial dysmorphism, and ocular abnormalities; Facial dysmorphism-developmental delay-behavioral abnormalities syndrome due to 10p11.21p12.31 microdeletion; Facial dysmorphism-developmental delay-behavioral abnormalities syndrome due to WAC point mutation; WAC-RELATED CONDITION
Parent terms: is a autosomal dominant disease; is a syndrome; is a Muscle Hypotonia; is a Developmental Disabilities; is a Eye Abnormalities; is a Craniofacial Abnormalities
